# regulation of plasma membrane sterol distribution

Organism: Candida dubliniensis CD36
Source: Gene Ontology annotations
Aspect: biological process
Evidence codes: IEA electronic annotation

Any process that modulates the proportions or spatial arrangement of sterols in the plasma membrane.

Genes annotated directly (1):
- PRM1 (pheromone-regulated protein): acts upstream of or within, IEA

Identifier: GO:0097036
Parent terms: is a plasma membrane organization; is a regulation of membrane lipid distribution
